lipid tube assembly
Canis lupus familiaris, Gene Ontology annotations

The aggregation, arrangement and bonding together of a set of macromolecules to form a macromolecular complex that contains a tube of lipid surrounded by a protein coat involved in membrane shaping of vesicle membranes as they fuse or undergo fission.

Identifier: GO:0060988
Synonyms: lipid tubulation
Parent terms: is a protein-lipid complex assembly
Aspect: biological process
Evidence codes: IEA electronic annotation

Genes annotated directly (1):
- SNX9 (sorting nexin 9): involved in, IEA
